DNA repair
Gallus gallus, Gene Ontology annotations

The process of restoring DNA after damage. Genomes are subject to damage by chemical and physical agents in the environment (e.g. UV and ionizing radiations, chemical mutagens, fungal and bacterial toxins, etc.) and by free radicals or alkylating agents endogenously generated in metabolism. DNA is also damaged because of errors during its replication. A variety of different DNA repair pathways have been reported that include direct reversal, base excision repair, nucleotide excision repair, photoreactivation, bypass, double-strand break repair pathway, and mismatch repair pathway.

Identifier: GO:0006281
Parent terms: is a DNA metabolic process; is a DNA damage response
Child terms with annotated genes: single strand break repair (9); recombinational repair (86); DNA synthesis involved in DNA repair (11); base-excision repair (30); nucleotide-excision repair (39); pyrimidine dimer repair (2); mismatch repair (19); double-strand break repair (152); DNA alkylation repair (5); interstrand cross-link repair (31); mitochondrial DNA repair (4); DNA replication proofreading (2); UV-damage excision repair (9); protein-DNA covalent cross-linking repair (5)
Aspect: biological process
Evidence codes: IBA biological aspect of ancestor; IEA electronic annotation; IMP mutant phenotype; ISS sequence or structural similarity; TAS traceable author statement

Genes annotated directly (7):
- PARK7 (Parkinsonism associated deglycase): involved in, IEA; ISS
- INIP (INTS3 and NABP interacting protein): involved in, IEA; ISS; IBA
- MAD2L2 (mitotic arrest deficient 2 like 2): involved in, IMP PMID:20164194; IBA
- NPM1 (nucleophosmin): involved in, ISS
- RAD51 (RAD51 recombinase): involved in, TAS PMID:10422536; IEA
- ADPRHL2 (ADP-ribosylhydrolase like 2): involved in, IEA; ISS
- BRIP1 (BRCA1 interacting protein C-terminal helicase 1): involved in, TAS; IEA

Genes annotated directly: involved in, IBA (18):
ATRIP, BARD1, DDB1, EP400, ERCC6L, FEN1, MNAT1, RFC2, RFC4, RFC5, RMI2, SMARCAL1, TIMELESS, TOP3A, TOP3B, TTF2, USP45, WDHD1

Genes annotated directly: involved in, IEA (107):
- SPRTN (SprT-like N-terminal domain)
- PARP1 (poly(ADP-ribose) polymerase 1)
- POLE (DNA polymerase epsilon, catalytic subunit)
- RRM2 (ribonucleotide reductase regulatory subunit M2)
- GTF2H2 (general transcription factor IIH subunit 2)
- FMR1 (Fragile X messenger ribonucleoprotein 1)
- EME1 (essential meiotic structure-specific endonuclease 1)
- NEIL1 (nei like DNA glycosylase 1)
- LOC424919 (deoxyribodipyrimidine photo-lyase-like)
- NABP1 (nucleic acid binding protein 1)
- CHD1L (chromodomain helicase DNA binding protein 1 like)
- PARP3 (poly(ADP-ribose) polymerase family member 3)
- ERCC3 (ERCC excision repair 3, TFIIH core complex helicase subunit)
- BRCC3 (BRCA1/BRCA2-containing complex subunit 3)
- RECQL5 (RecQ like helicase 5)
- REV1 (REV1, DNA directed polymerase)
- PIF1 (PIF1 5'-to-3' DNA helicase)
- DNTT (DNA nucleotidylexotransferase)
- REXO4 (REX4 homolog, 3'-5' exonuclease)
- MMS19 (MMS19 homolog, cytosolic iron-sulfur assembly component)
- SLX4 (SLX4 structure-specific endonuclease subunit homolog)
- UBE2T (ubiquitin conjugating enzyme E2 T)
- ALKBH1 (alkB homolog 1, histone H2A dioxygenase)
- WRN (Werner syndrome RecQ like helicase)
- RAD9A (RAD9 checkpoint clamp component A)
- HPF1 (histone PARylation factor 1)
- A0A8V0X2U7
- CHRNA4 (cholinergic receptor nicotinic alpha 4 subunit)
- ERCC6 (ERCC excision repair 6, chromatin remodeling factor)
- NEIL3 (nei like DNA glycosylase 3)
- RAD51D (RAD51 paralog D)
- NSMCE1 (NSE1 homolog, SMC5-SMC6 complex component)
- POLH (DNA polymerase eta)
- XRCC3 (X-ray repair cross complementing 3)
- LIG3 (DNA ligase 3)
- XPC (XPC complex subunit, DNA damage recognition and repair factor)
- RFC1 (replication factor C subunit 1)
- KMT5B (lysine methyltransferase 5B)
- SMARCA5 (SWI/SNF related, matrix associated, actin dependent regulator of chromatin, subfamily a, member 5)
- CENPX (centromere protein X)
- LOC424727 (structure-specific endonuclease subunit SLX1-like)
- MBD4 (methyl-CpG binding domain 4, DNA glycosylase)
- REV3L (REV3 like, DNA directed polymerase zeta catalytic subunit)
- TRIM28 (tripartite motif containing 28)
- A0A8V0WZG9
- ERCC4 (ERCC excision repair 4, endonuclease catalytic subunit)
- NME3 (NME/NM23 nucleoside diphosphate kinase 3)
- FBXO18 (F-box protein, helicase, 18)
- BRCA1 (BRCA1 DNA repair associated)
- ALKBH2 (alkB homolog 2, alpha-ketoglutarate dependent dioxygenase)
- POLB (DNA polymerase beta)
- RPA3 (replication protein A3)
- ATM (ATM serine/threonine kinase)
- FAN1 (FANCD2/FANCI-associated nuclease 1)
- LIG1 (DNA ligase 1)
- EME2 (essential meiotic structure-specific endonuclease subunit 2)
- WRNIP1 (Werner helicase interacting protein 1)
- RTEL1 (regulator of telomere elongation helicase 1)
- RAD51C (RAD51 paralog C)
- POLK (DNA polymerase kappa)
- MSH2 (mutS homolog 2)
- DMC1 (DNA meiotic recombinase 1)
- OGG1 (8-oxoguanine DNA glycosylase)
- EXO1 (exonuclease 1)
- FANCM (Fanconi anemia complementation group M)
- RAD51B (RAD51 paralog B)
- POLN (DNA polymerase nu)
- NEIL2 (nei like DNA glycosylase 2)
- EEPD1 (endonuclease/exonuclease/phosphatase family domain containing 1)
- RAD50 (RAD50 double strand break repair protein)
- MSH6 (mutS homolog 6)
- BRCA2 (BRCA2, DNA repair associated)
- XRCC2 (X-ray repair cross complementing 2)
- RRM2B (ribonucleotide reductase regulatory TP53 inducible subunit M2B)
- NBN (nibrin)
- UVRAG (UV radiation resistance associated)
- HINFP (histone H4 transcription factor)
- POLL (DNA polymerase lambda)
- BLM (Bloom syndrome RecQ like helicase)
- HUS1 (HUS1 checkpoint clamp component)
- NTHL1 (nth like DNA glycosylase 1)
- XPA (XPA, DNA damage recognition and repair factor)
- DMAP1 (DNA methyltransferase 1 associated protein 1)
- DCLRE1A (DNA cross-link repair 1A)
- RPA1 (replication protein A1)
- BACH1 (BTB domain and CNC homolog 1)
- NABP2 (nucleic acid binding protein 2)
- PRKDC (protein kinase, DNA-activated, catalytic polypeptide)
- MUTYH (mutY DNA glycosylase)
- RECQL (RecQ like helicase)
- RAD52 (RAD52 homolog, DNA repair protein)
- FANCI (Fanconi anemia complementation group I)
- RPA2 (replication protein A2)
- RBBP8 (RB binding protein 8, endonuclease)
- INTS3 (integrator complex subunit 3)
- RRM1 (ribonucleotide reductase catalytic subunit M1)
- CENPS (centromere protein S)
- MSH3 (mutS homolog 3)
- YQAJDC (YQAJ domain containing)
- GLTSCR2 (glioma tumor suppressor candidate region gene 2)
- FANCD2 (Fanconi anemia complementation group D2)
- PPP1R36 (protein phosphatase 1 regulatory subunit 36)
- RAD18 (RAD18, E3 ubiquitin protein ligase)
- APLF (aprataxin and PNKP like factor)
- LIG4 (DNA ligase 4)
- UNG (uracil DNA glycosylase)
- UPF1 (UPF1, RNA helicase and ATPase)

Genes annotated directly: involved in, IEA; IBA (8):
- ALKBH3 (alkB homolog 3, alpha-ketoglutaratedependent dioxygenase)
- DDB2 (damage specific DNA binding protein 2)
- INO80 (INO80 complex subunit)
- MGMT (O-6-methylguanine-DNA methyltransferase)
- NSMCE4A (NSE4 homolog A, SMC5-SMC6 complex component)
- RAD17 (RAD17 checkpoint clamp loader component)
- RAD9B (RAD9 checkpoint clamp component B)
- TDP1 (tyrosyl-DNA phosphodiesterase 1)

Genes annotated directly: involved in, IBA; IEA (5):
FANCL, DOT1L, ZRANB3, RFC3, UBE2B

Further genes annotated to more specific terms (147):
- A0A8V0X4X9
- A0A8V0X4Y2
- A0A8V0X772
- A0A8V0XKC1
- A0A8V0XL70
- A0A8V0XVJ6
- A0A8V1A9M9
- A0A8V1AF36
- ABRAXAS1 (abraxas 1, BRCA1 A complex subunit)
- ACTR5 (ARP5 actin-related protein 5 homolog)
- ACTR8 (ARP8 actin-related protein 8 homolog)
- AP5Z1 (adaptor related protein complex 5 zeta 1 subunit)
- APTX (aprataxin)
- ASCC3 (activating signal cointegrator 1 complex subunit 3)
- ASTE1 (asteroid homolog 1)
- ATR (ATR serine/threonine kinase)
- BRD9 (bromodomain containing 9)
- BRE (brain and reproductive organ-expressed (TNFRSF1A modulator))
- CDK1 (cyclin dependent kinase 1)
- CHD4 (chromodomain helicase DNA binding protein 4)
- COMMD1 (copper metabolism domain containing 1)
- CSNK2A1 (casein kinase 2 alpha 1)
- CSNK2A2 (casein kinase 2 alpha 2)
- CUL4B (cullin 4B)
- DCLRE1B (DNA cross-link repair 1B)
- DCLRE1C (DNA cross-link repair 1C)
- DDX1 (DEAD-box helicase 1)
- DNA2 (DNA replication helicase/nuclease 2)
- DTX3L (deltex E3 ubiquitin ligase 3L)
- ELOF1 (elongation factor 1 homolog)
- ERCC5 (ERCC excision repair 5, endonuclease)
- ERCC6L2 (ERCC excision repair 6 like 2)
- ERCC8 (ERCC excision repair 8, CSA ubiquitin ligase complex subunit)
- EXD2 (exonuclease 3'-5' domain containing 2)
- EYA1 (EYA transcriptional coactivator and phosphatase 1)
- EYA3 (EYA transcriptional coactivator and phosphatase 3)
- FAAP100 (Fanconi anemia core complex associated protein 100)
- FAAP24 (Fanconi anemia core complex associated protein 24)
- FANCA (Fanconi anemia complementation group A)
- FANCB (Fanconi anemia complementation group B)
- FANCC (Fanconi anemia complementation group C)
- FANCE (Fanconi anemia complementation group E)
- FANCF (Fanconi anemia, complementation group F)
- FANCG (Fanconi anemia complementation group G)
- FIGNL1 (fidgetin like 1)
- FIRRM (FIGNL1 interacting regulator of recombination and mitosis)
- FTO (FTO, alpha-ketoglutarate dependent dioxygenase)
- GEN1 (GEN1, Holliday junction 5' flap endonuclease)
- GTF2H1 (general transcription factor IIH subunit 1)
- GTF2H3 (general transcription factor IIH subunit 3)
- GTF2H5 (general transcription factor IIH subunit 5)
- HELLS (helicase, lymphoid-specific)
- HELQ (helicase, POLQ-like)
- HMCES (5-hydroxymethylcytosine binding, ES cell specific)
- HSF2BP (heat shock transcription factor 2 binding protein)
- HTATSF1 (HIV-1 Tat specific factor 1)
- KDM2A (lysine (K)-specific demethylase 2A)
- LOC101748706 (ATP-dependent DNA helicase Q4-like)
- MC1R (melanocortin 1 receptor)
- MCM2 (minichromosome maintenance complex component 2)
- MCM3 (minichromosome maintenance complex component 3)
- MCM4 (minichromosome maintenance complex component 4)
- MCM6 (minichromosome maintenance complex component 6)
- MCM8 (minichromosome maintenance 8 homologous recombination repair factor)
- MCM9 (minichromosome maintenance 9 homologous recombination repair factor)
- MEIOC (meiosis specific with coiled-coil domain)
- MGME1 (mitochondrial genome maintenance exonuclease 1)
- MLH1 (mutL homolog 1)
- MMS22L (MMS22 like, DNA repair protein)
- MPG (N-methylpurine DNA glycosylase)
- MPND (MPN domain containing)
- MRE11 (MRE11 homolog, double strand break repair nuclease)
- MTA1 (metastasis associated 1)
- NAIF1 (nuclear apoptosis inducing factor 1)
- NHEJ1 (non-homologous end joining factor 1)
- NIPBL (NIPBL cohesin loading factor)
- NIPBLZ (NIPBL cohesin loading factor Z)
- NSMCE2 (NSE2/MMS21 homolog, SMC5-SMC6 complex SUMO ligase)
- NUCKS1 (nuclear casein kinase and cyclin dependent kinase substrate 1)
- OTUD4 (OTU deubiquitinase 4)
- PALB2 (partner and localizer of BRCA2)
- PARP9 (poly(ADP-ribose) polymerase family member 9)
- PAXX (PAXX non-homologous end joining factor)
- PCNA (proliferating cell nuclear antigen)
- PLK1 (polo like kinase 1)
- PMS1 (PMS1 homolog 1, mismatch repair system component)
- PMS2 (PMS1 homolog 2, mismatch repair system component)
- POLA1 (DNA polymerase alpha 1, catalytic subunit)
- POLD1 (DNA polymerase delta 1, catalytic subunit)
- POLD3 (DNA polymerase delta 3, accessory subunit)
- POLD4 (DNA polymerase delta 4, accessory subunit)
- POLG (DNA polymerase gamma, catalytic subunit)
- POLQ (DNA polymerase theta)
- POLR2I (RNA polymerase II subunit I)
- PRIMPOL (primase and DNA directed polymerase)
- PRPF19 (pre-mRNA processing factor 19)
- PSMD14 (proteasome 26S subunit, non-ATPase 14)
- RAD21 (RAD21 cohesin complex component)
- RAD21L1 (RAD21 cohesin complex component like 1)
- RAD23A (RAD23 homolog A, nucleotide excision repair protein)
- RAD23B (RAD23 homolog B, nucleotide excision repair protein)
- RAD51AP1 (RAD51 associated protein 1)
- RAD54B (RAD54 homolog B (S. cerevisiae))
- RAD54L (RAD54-like (S. cerevisiae))
- RBX1 (ring-box 1)
- RDM1 (RAD52 motif containing 1)
- RFWD3 (ring finger and WD repeat domain 3)
- RMI1 (RecQ mediated genome instability 1)
- RNF138 (ring finger protein 138)
- RNF168 (ring finger protein 168)
- RNF169 (ring finger protein 169)
- RNF8 (ring finger protein 8)
- SAMHD1 (SAM and HD domain containing deoxynucleoside triphosphate triphosphohydrolase 1)
- SETD2 (SET domain containing 2)
- SETX (senataxin)
- SFR1 (SWI5 dependent homologous recombination repair protein 1)
- SGF29 (SAGA complex associated factor 29)
- SIRT1 (sirtuin 1)
- SMARCAD1 (SWI/SNF-related, matrix-associated actin-dependent regulator of chromatin, subfamily a, containing DEAD/H box 1)
- SMC5 (structural maintenance of chromosomes 5)
- SMC6 (structural maintenance of chromosomes 6)
- SMCHD1 (structural maintenance of chromosomes flexible hinge domain containing 1)
- SMUG1 (single-strand-selective monofunctional uracil-DNA glycosylase 1)
- SPATA22 (spermatogenesis associated 22)
- SPO11 (SPO11, initiator of meiotic double stranded breaks)
- SYCP1 (synaptonemal complex protein 1)
- TDG (thymine DNA glycosylase)
- TDP2 (tyrosyl-DNA phosphodiesterase 2)
- TEX264 (testis expressed 264)
- TNKS1BP1 (tankyrase 1 binding protein 1)
- TOPBP1 (topoisomerase (DNA) II binding protein 1)
- TP53BP1 (tumor protein p53 binding protein 1)
- TRIP13 (thyroid hormone receptor interactor 13)
- UIMC1 (ubiquitin interaction motif containing 1)
- USP47 (ubiquitin specific peptidase 47)
- UVSSA (UV stimulated scaffold protein A)
- VCPIP1 (valosin containing protein interacting protein 1)
- WDR48 (WD repeat domain 48)
- XNDC1N (Xrcc1 N-terminal domain containing 1)
- XRCC4 (X-ray repair cross complementing 4)
- XRCC5 (X-ray repair cross complementing 5)
- XRCC6 (X-ray repair cross complementing 6)
- YY2 (YY2 transcription factor)
- ZFYVE26 (zinc finger FYVE-type containing 26)
- ZGRF1 (zinc finger GRF-type containing 1)
- ZMYND8 (zinc finger MYND-type containing 8)
- ZSWIM7 (zinc finger SWIM-type containing 7)
